# primary ureteric bud growth

Organism: Mus musculus
Source: Gene Ontology annotations
Aspect: biological process
Evidence codes: IMP mutant phenotype

The process in which the primary ureteric bud grows along its axis dorsally toward the metanephric blastema.

Genes annotated directly (1):
- Lzts2 (leucine zipper, putative tumor suppressor 2): acts upstream of or within, IMP PMID:21949185

Identifier: GO:0060682
Parent terms: is a developmental growth involved in morphogenesis; part of ureteric bud elongation
